PMC7746821 F1
Homo sapiens, Enrichr library PFOCR Pathways 2023

Study: PMC7746821
Set type: genes read from a pathway figure of a published paper
Resource: https://pfocr.wikipathways.org/

Genes (9):
- ATM (ATM serine/threonine kinase)
- CD24 (CD24 molecule)
- CD47 (CD47 molecule)
- CSF1 (colony stimulating factor 1)
- LAG3 (lymphocyte activating 3)
- PBRM1 (polybromo 1)
- PTPN2 (protein tyrosine phosphatase non-receptor type 2)
- TIGIT (T cell immunoreceptor with Ig and ITIM domains)
- TNF (tumor necrosis factor)
